Organism: Homo sapiens
Source: Enrichr library Rare Diseases GeneRIF ARCHS4 Predictions
Set type: genes associated with a disease
Resource: https://www.ncbi.nlm.nih.gov/gene/about-generif

Genes (200):
CMPK2, FCER1G, CYTH1, NFKBIE, THEMIS2, FCGRT, BCL3, TRIM25, STXBP2, CD14, SLC15A3, GMIP, RHOG, EFHD2, NFKB2, TYMP, IL4R, ARAP1, HCK, MGAT1, SIGLEC1, TNIP1, HLA-B, IL10RA, EHBP1L1,
TOM1, ADGRE2, PTPN6, NPL, CTSZ, ZNFX1, RELB, RNF19B, STK40, SRC, ICAM1, MAPKAPK2, CHMP4B, SIGLEC9, OASL, APOL3, AMPD3, PIK3R5, TCIRG1, DRAM1, CTSS, NCF2, CYTH4, TLR8, AQP9,
TNFAIP2, GBP1, SBNO2, HCLS1, RAB7B, PFKFB3, DHX58, C5AR1, RAPGEF1, LILRB4, TNFAIP8, LILRB2, SQOR, LILRB1, ACSL1, LYN, CD53, MAN2B1, ELL, OGFR, PPP1R18, HLA-E, STAT6, HLA-DRB1, PRKCD,
TYROBP, LGALS9, AOAH, TRAF1, STAT5A, CEBPB, MX2, RASSF5, SOD2, ADA2, SOCS1, ADPRH, SECTM1, LAPTM5, TNFRSF1B, UNC93B1, CCRL2, PARP10, SLAMF1, HELZ2, TAP1, ELF4, CD68, NOD2, LCP2,
C1QC, SPHK1, MMP19, IRF1, AP5B1, EHD1, GPR132, EPSTI1, PLEK, PTPN1, PLEKHO1, NCF1, LCP1, GRAMD1A, LILRB3, LACTB, TMEM127, EMILIN2, OAS2, PML, LITAF, GBP2, RPS6KA1, SOCS3, STX11,
IFI35, LSP1, CYBA, ARHGAP31, CD4, IFNGR2, PILRA, IRF5, ANXA11, IFI30, MOB3C, RIN3, NFKB1, FERMT3, IL15RA, GRN, PLEKHO2, FMNL1, TNF, PARP14, SLC2A6, DTX3L, PARP12, MYO9B, GPR84,
PSAP, OSCAR, HLA-A, ITGAX, MSC, MYO1G, ADORA2A, CD40, APOBR, CCR5, TRIP10, NINJ1, IL1RN, ZC3H12A, IRF7, MAP2K3, TNFRSF14, CCR1, NCF1C, MVP, IFIT3, PIM3, C3AR1, PLAUR, SPI1,
VAV1, CD274, SIRPA, OAS1, TICAM1, SLC43A2, TLR2, IRF9, CD86, IER3, ADAM8, TGFB1, ARRB2, IFIH1, CTSH, CASP5, VASP, IRAK2, FGR, SLAMF7, GNAI2, PIK3AP1, ISG20, LAP3, GPSM3

Gene set: Polymyositis
